GO term: monoatomic cation transport
Species: Canis lupus familiaris
Database: Gene Ontology annotations
Description: The directed movement of a monoatomic cation, into, out of or within a cell, or between cells, by means of some agent such as a transporter or pore. Monatomic cations (also called simple cations) are positively charged ions consisting of exactly one atom.
Identifier: GO:0006812
Parent terms: is a monoatomic ion transport
Child terms with annotated genes: metal ion transport (543); monoatomic cation transmembrane transport (614)
Aspect: biological process
Further genes annotated only to more specific terms: 661
Evidence codes: IBA biological aspect of ancestor; IEA electronic annotation

Genes annotated directly (3):
- PANX1 (pannexin 1): involved in, IEA; IBA
- PANX2 (pannexin 2): involved in, IEA; IBA
- PANX3 (pannexin 3): involved in, IEA; IBA

Genes annotated directly: involved in, IEA (35):
- SLC9C2 (solute carrier family 9 member C2 (putative))
- CNGB1 (cyclic nucleotide gated channel subunit beta 1)
- SLC30A3 (solute carrier family 30 member 3)
- SLC30A4 (solute carrier family 30 member 4)
- CALHM1 (calcium homeostasis modulator 1)
- SLC9A7 (solute carrier family 9 member A7)
- SLC30A8 (solute carrier family 30 member 8)
- SLC9B2 (solute carrier family 9 member B2)
- SLC9A4 (solute carrier family 9 member A4)
- ATP7A (ATPase copper transporting alpha)
- SLC30A2 (solute carrier family 30 member 2)
- SLC30A5 (solute carrier family 30 member 5)
- CNGB3 (cyclic nucleotide gated channel subunit beta 3)
- HCN4 (hyperpolarization activated cyclic nucleotide gated potassium channel 4)
- SLC30A1 (solute carrier family 30 member 1)
- SLC9A2 (solute carrier family 9 member A2)
- SLC9C1 (solute carrier family 9 member C1)
- SLC9D1 (solute carrier family 9 member D1)
- SLC41A1 (solute carrier family 41 member 1)
- ATP7B (ATPase copper transporting beta)
- SLC9A6 (solute carrier family 9 member A6)
- PKD2L1 (polycystin 2 like 1, transient receptor potential cation channel)
- SLC41A2 (solute carrier family 41 member 2)
- SLC30A7 (solute carrier family 30 member 7)
- SLC30A10 (solute carrier family 30 member 10)
- SLC9A8 (solute carrier family 9 member A8)
- SLC9B1 (solute carrier family 9 member B1)
- SLC9A5 (solute carrier family 9 member A5)
- SLC9A9 (solute carrier family 9 member A9)
- SLC9A3 (solute carrier family 9 member A3)
- SLC8B1 (solute carrier family 8 member B1)
- SLC41A3 (solute carrier family 41 member 3)
- SLC30A9 (solute carrier family 30 member 9)
- SLC9A1 (solute carrier family 9 member A1)
- CHRNB1 (cholinergic receptor nicotinic beta 1 subunit)
